# YAP1 (DNA-binding transcription factor YAP1) (part 2 of 2)

Organism: Saccharomyces cerevisiae
Source: TFLink, small-scale evidence

Targets, continued:
- BPT1 (ATP-binding cassette bilirubin transporter BPT1): array technology/partial DNA sequence identification by hybridization,tag visualisation by enzyme assay [Yeastract]; PMID 24170807, 18627600, 12455987
- TAL1 (sedoheptulose-7-phosphate:D-glyceraldehyde-3-phosphate transaldolase TAL1): array technology/partial DNA sequence identification by hybridization,experimental interaction detection [Yeastract]; PMID 10347154, 18627600, 24170807
- YCF1 (ATP-binding cassette glutathione S-conjugate transporter YCF1): array technology/partial DNA sequence identification by hybridization,chromatin immunoprecipitation array,footprinting,northern blot,quantitative reverse transcription pcr,reverse transcription pcr,tag visualisation by enzyme assay [Yeastract]; PMID 10903515, 15147884, 20385592, 18627600, 15713640, 7798263 and 6 more
- SRP1 (karyopherin alpha): array technology/partial DNA sequence identification by hybridization,electrophoretic mobility shift assay [Yeastract]; PMID 11115121, 18627600, 24170807
- ENA1 (Na(+)/Li(+)-exporting P-type ATPase ENA1): array technology/partial DNA sequence identification by hybridization,chromatin immunoprecipitation array,tag visualisation by enzyme assay [Yeastract]; PMID 24170807, 15343339, 18627600, 12453218
- CHS1 (chitin synthase CHS1): array technology/partial DNA sequence identification by hybridization,quantitative reverse transcription pcr,reverse transcription pcr [Yeastract]; PMID 26296316, 18627600, 21854579, 24170807
- TRX1 (thioredoxin TRX1): array technology,array technology/partial DNA sequence identification by hybridization,chromatin immunoprecipitation array,chromatin immunoprecipitation assay,electrophoretic mobility shift assay,experimental interaction detection,full identification by RNA sequencing,northern blot,partial DNA sequence identification by hybridization,quantitative reverse transcription pcr,reverse transcription pcr,tag visualisation by enzyme assay,tag visualisation by luciferase assay [Yeastract]; PMID 9118942, 19304952, 8313910, 10930459, 20385592, 28939771 and 29 more
- RPN11 (proteasome regulatory particle lid subunit RPN11): array technology/partial DNA sequence identification by hybridization,experimental interaction detection [Yeastract]; PMID 10347154, 18627600, 24170807
- GLT1 (glutamate synthase (NADH)): array technology/partial DNA sequence identification by hybridization,chromatin immunoprecipitation array,full identification by RNA sequencing,northern blot,partial DNA sequence identification by hybridization,tag visualisation by enzyme assay [Yeastract]; PMID 24170807, 18627600, 26389527, 10844671
- PUT4 (proline permease PUT4): array technology/partial DNA sequence identification by hybridization,tag visualisation by enzyme assay [Yeastract]; PMID 18627600, 24170807, 10844671
- GTT2 (glutathione transferase GTT2): array technology,array technology/partial DNA sequence identification by hybridization,chromatin immunoprecipitation array,chromatin immunoprecipitation assay,full identification by RNA sequencing,northern blot [Yeastract]; PMID 12399584, 24005039, 26389527, 15343339, 18627600, 15713640 and 8 more
- TPS2 (trehalose-phosphatase TPS2): full identification by RNA sequencing,tag visualisation by enzyme assay [Yeastract]; PMID 24170807, 8076599, 26389527
- HSP31 (glutathione-independent methylglyoxalase): array technology/partial DNA sequence identification by hybridization,chromatin immunoprecipitation array,full identification by RNA sequencing,tag visualisation by enzyme assay,western blot [Yeastract]; PMID 17395014, 12399584, 22912562, 26389527, 17327492, 15343339 and 8 more
- TPS1 (alpha,alpha-trehalose-phosphate synthase (UDP-forming) TPS1): array technology/partial DNA sequence identification by hybridization,electrophoretic mobility-based method,experimental interaction detection,full identification by RNA sequencing,reverse transcription pcr [Yeastract]; PMID 12100562, 26389527, 10347154, 18627600, 24170807, 23838012
- GSH1 (glutamate--cysteine ligase): array technology,array technology/partial DNA sequence identification by hybridization,chromatin immunoprecipitation array,full identification by RNA sequencing,northern blot,partial DNA sequence identification by hybridization,quantitative reverse transcription pcr,reverse transcription pcr,tag visualisation by enzyme assay [Yeastract]; PMID 20385592, 12031480, 18287073, 19503593, 14978214, 30025855 and 21 more
- GLR1 (glutathione-disulfide reductase GLR1): array technology,array technology/partial DNA sequence identification by hybridization,chromatin immunoprecipitation array,experimental interaction detection,northern blot,partial DNA sequence identification by hybridization [Yeastract]; PMID 14978214, 10844671, 17327492, 10347154, 20385592, 18627600 and 7 more
- ALD5 (aldehyde dehydrogenase (NAD(P)(+)) ALD5): array technology/partial DNA sequence identification by hybridization,chromatin immunoprecipitation array,electrophoretic mobility-based method,full identification by RNA sequencing [Yeastract]; PMID 12100562, 26389527, 17327492, 18627600, 24170807
- PKH1 (serine/threonine protein kinase PKH1): array technology/partial DNA sequence identification by hybridization,reverse transcription pcr [Yeastract]; PMID 18627600, 21854579, 24170807
- ECM4 (S-glutathionyl-(chloro)hydroquinone reductase): array technology,array technology/partial DNA sequence identification by hybridization,chromatin immunoprecipitation array,full identification by RNA sequencing,northern blot [Yeastract]; PMID 26389527, 18627600, 15713640, 16328372, 24170807, 19503593 and 4 more
- QDR3 (Qdr3p): array technology/partial DNA sequence identification by hybridization,reverse transcription pcr [Yeastract]; PMID 21148207, 18627600, 24170807
- MET14 (adenylyl-sulfate kinase): array technology/partial DNA sequence identification by hybridization,northern blot [Yeastract]; PMID 15713640, 24170807, 17327492
- ARO4 (3-deoxy-7-phosphoheptulonate synthase ARO4): array technology/partial DNA sequence identification by hybridization,electrophoretic mobility-based method [Yeastract]; PMID 12100562, 18627600, 24170807
- RNR4 (ribonucleotide-diphosphate reductase subunit RNR4): array technology/partial DNA sequence identification by hybridization,full identification by RNA sequencing,partial DNA sequence identification by hybridization,tag visualisation by enzyme assay [Yeastract]; PMID 26389527, 17327492, 10844671, 18627600, 24170807, 19503593
- LYS1 (saccharopine dehydrogenase (NAD+, L-lysine-forming)): array technology/partial DNA sequence identification by hybridization,northern blot,partial DNA sequence identification by hybridization,tag visualisation by enzyme assay [Yeastract]; PMID 19503593, 18627600, 24170807, 10844671
- YAP1 (DNA-binding transcription factor YAP1): array technology/partial DNA sequence identification by hybridization,chromatin immunoprecipitation array,reverse transcription pcr [Yeastract]; PMID 18627600, 16880382, 16709784, 16328372, 24170807, 15575969 and 2 more
- CYS4 (cystathionine beta-synthase CYS4): array technology/partial DNA sequence identification by hybridization,chromatin immunoprecipitation array,reverse transcription pcr [Yeastract]; PMID 24170807, 16880382, 18627600, 22009669
- COX5B (cytochrome c oxidase subunit Vb): array technology,array technology/partial DNA sequence identification by hybridization,full identification by RNA sequencing,reverse transcription pcr [Yeastract]; PMID 22703342, 26389527, 24170807, 30025855, 24486411
- MIH1 (putative tyrosine protein phosphatase MIH1): array technology/partial DNA sequence identification by hybridization,tag visualisation by enzyme assay [Yeastract]; PMID 18627600, 24170807, 10844671
- HSP150 (heat shock protein HSP150): array technology/partial DNA sequence identification by hybridization,chromatin immunoprecipitation array,reverse transcription pcr [Yeastract]; PMID 18627600, 21854579, 24170807
- NBP35 (Fe-S cluster-binding ATPase): array technology,array technology/partial DNA sequence identification by hybridization,quantitative reverse transcription pcr [Yeastract]; PMID 30025855, 15575969, 18627600, 24170807
- ALD2 (aldehyde dehydrogenase (NAD(+)) ALD2): array technology/partial DNA sequence identification by hybridization,chromatin immunoprecipitation array,electrophoretic mobility-based method,full identification by RNA sequencing [Yeastract]; PMID 24170807, 12100562, 18627600, 26389527
- CAN1 (arginine permease CAN1): array technology/partial DNA sequence identification by hybridization,tag visualisation by enzyme assay [Yeastract]; PMID 19503593, 18627600, 24170807, 10844671
- RPT1 (proteasome regulatory particle base subunit RPT1): array technology/partial DNA sequence identification by hybridization,experimental interaction detection,full identification by RNA sequencing,partial DNA sequence identification by hybridization [Yeastract]; PMID 26389527, 10844671, 10347154, 18627600, 24170807
- CDC48 (AAA family ATPase CDC48): array technology/partial DNA sequence identification by hybridization,electrophoretic mobility-based method,experimental interaction detection [Yeastract]; PMID 10347154, 12100562, 18627600, 24170807
- HSP78 (chaperone ATPase HSP78): array technology/partial DNA sequence identification by hybridization,chromatin immunoprecipitation array,electrophoretic mobility-based method,experimental interaction detection,full identification by RNA sequencing [Yeastract]; PMID 12100562, 26389527, 10347154, 18627600, 18287073, 24170807
- TKL2 (transketolase TKL2): array technology/partial DNA sequence identification by hybridization,chromatin immunoprecipitation array,electrophoretic mobility-based method,full identification by RNA sequencing [Yeastract]; PMID 12100562, 26389527, 18627600, 18287073, 24170807, 20971184
- HSF1 (stress-responsive transcription factor HSF1): array technology/partial DNA sequence identification by hybridization,tag visualisation by enzyme assay [Yeastract]; PMID 25356557, 18627600, 24170807
- GLK1 (glucokinase): array technology/partial DNA sequence identification by hybridization,electrophoretic mobility-based method [Yeastract]; PMID 12100562, 18627600, 24170807
- SHM2 (glycine hydroxymethyltransferase SHM2): array technology/partial DNA sequence identification by hybridization,full identification by RNA sequencing,partial DNA sequence identification by hybridization,tag visualisation by enzyme assay [Yeastract]; PMID 24170807, 18627600, 26389527, 10844671
- DUR12 (bifunctional urea carboxylase/allophanate hydrolase): array technology/partial DNA sequence identification by hybridization,tag visualisation by enzyme assay [Yeastract]; PMID 18627600, 24170807, 10844671
- GAS1 (1,3-beta-glucanosyltransferase GAS1): array technology/partial DNA sequence identification by hybridization,full identification by RNA sequencing,partial DNA sequence identification by hybridization,reverse transcription pcr [Yeastract]; PMID 21854579, 26389527, 10844671, 18627600, 24170807
- ASN1 (asparagine synthase (glutamine-hydrolyzing) 1): array technology/partial DNA sequence identification by hybridization,partial DNA sequence identification by hybridization,tag visualisation by enzyme assay [Yeastract]; PMID 18627600, 24170807, 10844671
- PST2 (flavodoxin-like fold family protein): array technology,array technology/partial DNA sequence identification by hybridization,chromatin immunoprecipitation array,electrophoretic mobility-based method,experimental interaction detection [Yeastract]; PMID 12100562, 17327492, 10347154, 18627600, 15713640, 24170807 and 2 more
- MET3 (sulfate adenylyltransferase): array technology/partial DNA sequence identification by hybridization,full identification by RNA sequencing,northern blot [Yeastract]; PMID 24170807, 18627600, 26389527, 17327492
- TSA2 (thioredoxin peroxidase TSA2): array technology,array technology/partial DNA sequence identification by hybridization,chromatin immunoprecipitation array,electrophoretic mobility-based method,experimental interaction detection,full identification by RNA sequencing,tag visualisation by enzyme assay [Yeastract]; PMID 12100562, 26389527, 17327492, 10347154, 18627600, 11741925 and 7 more
- RPS1A (40S ribosomal protein eS1 RPS1A): array technology/partial DNA sequence identification by hybridization,full identification by RNA sequencing,tag visualisation by enzyme assay [Yeastract]; PMID 26389527, 17327492, 10844671, 18627600, 24170807
- ISU2 (putative iron-binding protein ISU2): array technology,array technology/partial DNA sequence identification by hybridization,chromatin immunoprecipitation array,full identification by RNA sequencing,quantitative reverse transcription pcr [Yeastract]; PMID 26389527, 17327492, 20385592, 18627600, 16709784, 16328372 and 5 more
- HSP104 (chaperone ATPase HSP104): array technology/partial DNA sequence identification by hybridization,chromatin immunoprecipitation array,electrophoretic mobility-based method,full identification by RNA sequencing,partial DNA sequence identification by hybridization [Yeastract]; PMID 12100562, 26389527, 17327492, 10844671, 18627600, 15713640 and 3 more
- OYE3 (NADPH dehydrogenase): array technology,array technology/partial DNA sequence identification by hybridization,chromatin immunoprecipitation array,electrophoretic mobility-based method,experimental interaction detection,full identification by RNA sequencing [Yeastract]; PMID 12100562, 26389527, 17327492, 10347154, 18627600, 15713640 and 7 more
- TFS1 (Tfs1p): array technology/partial DNA sequence identification by hybridization,chromatin immunoprecipitation array,electrophoretic mobility-based method,full identification by RNA sequencing [Yeastract]; PMID 12100562, 26389527, 17327492, 20385592, 18627600, 18287073 and 1 more
- PGM2 (phosphoglucomutase PGM2): array technology/partial DNA sequence identification by hybridization,electrophoretic mobility-based method,experimental interaction detection,full identification by RNA sequencing [Yeastract]; PMID 12100562, 26389527, 10347154, 20385592, 18627600, 24170807
- ATR1 (borate transporter): array technology,array technology/partial DNA sequence identification by hybridization,chromatin immunoprecipitation array,chromatin immunoprecipitation assay,full identification by RNA sequencing,reverse transcription pcr,tag visualisation by enzyme assay [Yeastract]; PMID 26389527, 17327492, 9287330, 15343339, 20385592, 18627600 and 10 more
- PNC1 (nicotinamidase): array technology/partial DNA sequence identification by hybridization,electrophoretic mobility-based method,full identification by RNA sequencing [Yeastract]; PMID 12100562, 26389527, 17327492, 18627600, 16880382, 24170807
- GSH2 (glutathione synthase): array technology,array technology/partial DNA sequence identification by hybridization,chromatin immunoprecipitation array,northern blot,reverse transcription pcr [Yeastract]; PMID 17327492, 18627600, 16328372, 24170807, 20971184, 10809786 and 2 more
- YNL134C (uncharacterized protein): array technology,array technology/partial DNA sequence identification by hybridization,chromatin immunoprecipitation array,experimental interaction detection,full identification by RNA sequencing [Yeastract]; PMID 12399584, 26389527, 17327492, 10347154, 15343339, 20385592 and 8 more
- TIR1 (GPI-anchored mannoprotein): array technology/partial DNA sequence identification by hybridization,electrophoretic mobility shift assay,full identification by RNA sequencing,tag visualisation by enzyme assay [Yeastract]; PMID 24170807, 11115121, 18627600, 26389527
- AHP1 (thioredoxin peroxidase AHP1): array technology/partial DNA sequence identification by hybridization,chromatin immunoprecipitation array,electrophoretic mobility-based method,full identification by RNA sequencing,northern blot,reverse transcription pcr [Yeastract]; PMID 12100562, 12399584, 11401713, 22912562, 9988687, 17327492 and 11 more
- CCC1 (Ccc1p): array technology,array technology/partial DNA sequence identification by hybridization,chromatin immunoprecipitation array,tag visualisation by luciferase assay [Yeastract]; PMID 30025855, 25368382, 18627600, 24170807
- KRE6 (beta-glucan synthesis-associated protein KRE6): array technology/partial DNA sequence identification by hybridization,reverse transcription pcr [Yeastract]; PMID 18627600, 21854579, 24170807
- INO1 (inositol-3-phosphate synthase INO1): array technology/partial DNA sequence identification by hybridization,full identification by RNA sequencing,tag visualisation by enzyme assay [Yeastract]; PMID 26389527, 10844671, 18627600, 24170807, 24486411
- UGP1 (UTP glucose-1-phosphate uridylyltransferase): array technology/partial DNA sequence identification by hybridization,electrophoretic mobility-based method,full identification by RNA sequencing [Yeastract]; PMID 24170807, 12100562, 18627600, 26389527
- HSP60 (chaperone ATPase HSP60): array technology/partial DNA sequence identification by hybridization,electrophoretic mobility-based method [Yeastract]; PMID 24170807, 12100562, 18627600, 16880382
- SOD1 (superoxide dismutase SOD1): array technology,array technology/partial DNA sequence identification by hybridization,chromatin immunoprecipitation array,chromatin immunoprecipitation assay,experimental interaction detection,full identification by RNA sequencing,partial DNA sequence identification by hybridization,quantitative reverse transcription pcr,reverse transcription pcr [Yeastract]; PMID 12399584, 26389527, 17327492, 10844671, 10347154, 15343339 and 12 more
- ARR3 (Arr3p): array technology/partial DNA sequence identification by hybridization,chromatin immunoprecipitation array,northern blot,quantitative reverse transcription pcr,tag visualisation by enzyme assay [Yeastract]; PMID 15147884, 18593383, 18627600, 24170807, 15575969, 30025855
- LEU1 (3-isopropylmalate dehydratase LEU1): array technology,array technology/partial DNA sequence identification by hybridization,full identification by RNA sequencing,quantitative reverse transcription pcr [Yeastract]; PMID 24170807, 30025855, 18627600, 26389527
- CYS3 (cystathionine gamma-lyase CYS3): array technology/partial DNA sequence identification by hybridization,chromatin immunoprecipitation array,experimental interaction detection,full identification by RNA sequencing [Yeastract]; PMID 26389527, 17327492, 10347154, 18627600, 24170807
- DDR48 (DNA damage-responsive protein 48): array technology/partial DNA sequence identification by hybridization,chromatin immunoprecipitation array,electrophoretic mobility-based method,full identification by RNA sequencing [Yeastract]; PMID 12100562, 26389527, 17327492, 15343339, 20385592, 18627600 and 5 more
- ZWF1 (glucose-6-phosphate dehydrogenase): array technology/partial DNA sequence identification by hybridization,chromatin immunoprecipitation array,experimental interaction detection,full identification by RNA sequencing [Yeastract]; PMID 26389527, 17327492, 10347154, 18627600, 15713640, 16328372 and 1 more
- FLR1 (Flr1p): array technology,array technology/partial DNA sequence identification by hybridization,chromatin immunoprecipitation array,chromatin immunoprecipitation assay,full identification by RNA sequencing,northern blot,reverse transcription pcr,tag visualisation by enzyme assay [Yeastract]; PMID 10903515, 18287073, 18086556, 19503593, 30025855, 9381177 and 15 more
